# GOBP_PYRIMIDINE_NUCLEOSIDE_METABOLIC_PROCESS

Organism: Homo sapiens
Source: MSigDB 2026.2.Hs, GO biological process

pyrimidine nucleoside metabolic process

Members (13):
- CAD (carbamoyl-phosphate synthetase 2, aspartate transcarbamylase, and dihydroorotase)
- CDA (cytidine deaminase)
- DHFR2 (dihydrofolate reductase 2)
- DTYMK (deoxythymidylate kinase)
- ERH (ERH mRNA splicing and mitosis factor)
- NT5C3A (5'-nucleotidase, cytosolic IIIA)
- TK1 (thymidine kinase 1)
- TK2 (thymidine kinase 2)
- TYMP (thymidine phosphorylase)
- UCKL1 (uridine-cytidine kinase 1 like 1)
- UPB1 (beta-ureidopropionase 1)
- UPP1 (uridine phosphorylase 1)
- UPP2 (uridine phosphorylase 2)

Exact source: GO:0006213
